# protein palmitoylation

Organism: Sus scrofa
Source: Gene Ontology annotations
Aspect: biological process
Evidence codes: ISS sequence or structural similarity

The covalent attachment of a palmitoyl group to a protein.

Genes annotated directly (2):
- GLUL (glutamate-ammonia ligase): involved in, ISS
- SELENOK (selenoprotein K): involved in, ISS

Identifier: GO:0018345
Synonyms: protein amino acid palmitoylation
Parent terms: is a protein lipidation; is a protein acylation
